# behavioral fear response

Organism: Homo sapiens
Source: miEAA, miRPathDB GO Biological process mature

microRNAs (2):
hsa-miR-125b-5p, hsa-miR-135a-5p
